Elovl2
Mus musculus, miEAA, miRTarBase mature

microRNAs (7):
mmu-miR-1306-5p, mmu-miR-149-5p, mmu-miR-181a-5p, mmu-miR-1900, mmu-miR-297a-5p, mmu-miR-3966, mmu-miR-9-5p
